Gene set: GOBP_ALLANTOIN_METABOLIC_PROCESS
Species: Homo sapiens
Database: MSigDB 2026.2.Hs, GO biological process
Description: allantoin metabolic process
Exact source: GO:0000255

Members (7):
- ALLC (allantoicase)
- URAD (ureidoimidazoline (2-oxo-4-hydroxy-4-carboxy-5-) decarboxylase)
- DNPH1 (2'-deoxynucleoside 5'-phosphate N-hydrolase 1)
- PNP (purine nucleoside phosphorylase)
- NT5C1A (5'-nucleotidase, cytosolic IA)
- XDH (xanthine dehydrogenase)
- NT5C2 (5'-nucleotidase, cytosolic II)
